TMSB10 (Homo sapiens): relations recorded in curated interaction databases

TMSB10 interacts with ACTB (BioGRID) [PMID 35271311]; ALAS1 (IntAct/BioGRID) [PMID 21516116, 25416956, 32296183]; BAG3 (BioGRID) [PMID 23824909]; BCAR1 (IntAct) [PMID 28007913]; CAV1 (IntAct/BioGRID) [PMID 31980649]; CEP170 (IntAct/BioGRID) [PMID 26638075]; CSK (IntAct/BioGRID) [PMID 31980649]; DNAJB1 (BioGRID) [PMID 33961781]; EFEMP1 (BioGRID) [PMID 33961781]; EZH2 (BioGRID) [PMID 36517590]; FOS (IntAct) [PMID 20195357]; GRB2 (IntAct/BioGRID) [PMID 31980649]; GSTP1 (BioGRID) [PMID 35271311]; HNF4A (BIND) [PMID 14988562]; HTRA4 (IntAct/BioGRID) [PMID 31470122]; INPPL1 (BioGRID) [PMID 35271311]; KRTAP9-2 (IntAct/BioGRID) [PMID 25416956]; LGALS3 (BioGRID) [PMID 26344197]; LMNA (BioGRID) [PMID 35271311]; MAPT (IntAct) [PMID 35063084]; NR2E1 (BioGRID) [PMID 26186194]; OTUB1 (IntAct) [PMID 26752685]; PEBP1 (IntAct/BioGRID) [PMID 31980649]; PFN1 (BioGRID) [PMID 26344197]; PIK3C2A (BioGRID) [PMID 35271311].
TMSB10 interacts with POT1 (IntAct/BioGRID) [PMID 21044950]; PRKD2 (IntAct/BioGRID) [PMID 32707033]; SCLT1 (IntAct/BioGRID) [PMID 26638075]; SH3GL3 (IntAct/BioGRID) [PMID 31980649]; SNRNP40 (BioGRID) [PMID 37689310]; SRC (IntAct/BioGRID) [PMID 31980649]; SRPK2 (BioGRID) [PMID 26167880]; TERF1 (IntAct/BioGRID) [PMID 21044950]; TERF2 (IntAct/BioGRID) [PMID 21044950]; TERF2IP (IntAct/BioGRID) [PMID 21044950]; TMOD1 (HPRD) [PMID 14741341]; TRIM67 (BioGRID) [PMID 36215168]; VPS45 (BioGRID) [PMID 33961781]; YRDC (BioGRID) [PMID 22939629]; ZRANB1 (BioGRID) [PMID 35944360].